# transcription factor binding

Organism: Candida dubliniensis CD36
Source: Gene Ontology annotations
Aspect: molecular function
Evidence codes: IEA electronic annotation

Binding to a transcription factor, a protein required to initiate or regulate transcription.

Genes annotated directly (1):
- POL5 (DNA-directed DNA polymerase): enables, IEA

Further genes annotated to more specific terms (2):
SUA72 TAF145

Identifier: GO:0008134
Synonyms: TF binding
Parent terms: is a protein binding
Child terms with annotated genes: general transcription initiation factor binding (2)
